Relations of Homo sapiens ERVFC1-1 in curated interaction databases, through Pathway Commons

ERVFC1-1 interacts with KIF23 (BioGRID) [PMID 31586073].